Organism: Homo sapiens
Source: CellMarker 2.0
Tissue: Esophagus
Condition: Esophageal Squamous Cell Carcinoma

Marker genes (2):
- Vimentin: experiment (PMID 31722716)
- N-cadherin: experiment (PMID 31722716)

Cell type: Mesenchymal cell, Esophagus, Esophageal Squamous Cell Carcinoma
Cell Ontology: CL:0008019
Papers: circGSK3β promotes metastasis in esophageal squamous cell carcinoma by augmenting β-catenin signaling. Molecular cancer 2019 (PMID 31722716)
